# pontocerebellar hypoplasia type 2D

Organism: Rattus norvegicus
Source: Rat Genome Database disease ontology annotations
Evidence codes: ISO sequence orthology

A pontocerebellar hypoplasia that is characterized by progressive microcephaly, profound intellectual disability, spasticity and seizure, has material basis in autosomal recessive inheritance of mutation in the SEPSECS gene.

Genes annotated directly (1):
- Sepsecs (Sep (O-phosphoserine) tRNA:Sec (selenocysteine) tRNA synthase): ISO from OMIM; ISO from ClinVar PMID:12920088

Identifier: DOID:0060270
Synonyms: CEREBELLOCEREBRAL ATROPHY, PROGRESSIVE; PCCA; PCH2D
Parent terms: is a autosomal recessive disease; is a pontocerebellar hypoplasia type 2
